# PSAMMAPLIN D

Organism: Homo sapiens
Source: Probes & Drugs

Targets (11):
- HDAC1 (histone deacetylase 1): biochemical pActivity 7.36
- HDAC10 (histone deacetylase 10): biochemical pActivity 7.36
- HDAC11 (histone deacetylase 11): biochemical pActivity 7.36
- HDAC2 (histone deacetylase 2): biochemical pActivity 7.36
- HDAC3 (histone deacetylase 3): biochemical pActivity 7.36
- HDAC4 (histone deacetylase 4): biochemical pActivity 7.36
- HDAC5 (histone deacetylase 5): biochemical pActivity 7.36
- HDAC6 (histone deacetylase 6): biochemical pActivity 7.36
- HDAC7 (histone deacetylase 7): biochemical pActivity 7.36
- HDAC8 (histone deacetylase 8): biochemical pActivity 7.36
- HDAC9 (histone deacetylase 9): biochemical pActivity 7.36
